GO term: dATP catabolic process
Species: Homo sapiens
Database: Gene Ontology annotations
Description: The chemical reactions and pathways resulting in the breakdown of dATP, deoxyadenosine triphosphate (2'-deoxyadenosine 5'-triphosphate).
Identifier: GO:0046061
Synonyms: dATP breakdown; dATP catabolism; dATP degradation
Parent terms: is a purine deoxyribonucleotide catabolic process; is a deoxyribonucleoside triphosphate catabolic process; is a purine deoxyribonucleoside triphosphate catabolic process; is a dATP metabolic process
Aspect: biological process
Evidence codes: IDA direct assay; IEA electronic annotation

Genes annotated directly (1):
- SAMHD1 (SAM and HD domain containing deoxynucleoside triphosphate triphosphohydrolase 1): involved in, IDA PMID:24141705; IEA
